Smooth_muscle (part 2 of 4)
Homo sapiens, Enrichr library Jensen TISSUES

Set type: genes or proteins expressed in a tissue or cell type
Resource: http://tissues.jensenlab.org/

Genes, continued:
ECSIT, ECT2L, EDA, EDAR, EDARADD, EDC3, EDC4, EDDM3A, EDDM3B, EDEM2, EDEM3, EDF1, EDIL3, EDN1, EDN3, EDNRA, EEA1, EEF1A1, EEF1A2, EEF1AKMT1, EEF1AKMT2, EEF1AKMT3, EEF1B2, EEF1D, EEF2,
EFCAB10, EFCAB12, EFCAB13, EFCAB14, EFCAB3, EFCAB5, EFCAB6, EFCAB7, EFEMP2, EFHC1, EFHC2, EFHD1, EFL1, EFNA1, EFNA2, EFNA4, EFNB1, EFNB2, EFNB3, EFR3A, EFR3B, EFTUD2, EGF, EGFL7, EGFR,
EGLN1, EGR1, EGR3, EHBP1, EHBP1L1, EHD1, EHD2, EHD3, EHD4, EHF, EHHADH, EI24, EID2B, EIF1AD, EIF2A, EIF2AK1, EIF2AK2, EIF2AK3, EIF2AK4, EIF2B1, EIF2B2, EIF2B3, EIF2B4, EIF2S1, EIF2S2,
EIF3B, EIF3C, EIF3CL, EIF3D, EIF3G, EIF3H, EIF3I, EIF3J, EIF3K, EIF4A2, EIF4A3, EIF4E, EIF4E1B, EIF4EBP1, EIF4EBP2, EIF4ENIF1, EIF4G1, EIF4G2, EIF4G3, EIF4H, EIF5, EIF5A2, EIPR1, ELAVL1, ELAVL2,
ELF1, ELF2, ELFN2, ELK1, ELL2, ELMO2, ELMOD1, ELMOD2, ELMOD3, ELN, ELOA2, ELOA3BP, ELOA3P, ELOVL1, ELOVL2, ELOVL3, ELOVL5, ELOVL6, ELP2, ELP4, ELP5, ELP6, EMC1, EMC10, EMC3,
EMC6, EMC7, EMCN, EMD, EME1, EMID1, EMILIN1, EMILIN2, EML1, EML2, EML4, EML5, EMP2, EMSY, EMX1, EMX2, EN1, EN2, ENAH, ENC1, ENDOD1, ENDOG, ENDOU, ENG, ENHO,
ENKD1, ENO1, ENO2, ENO3, ENO4, ENOSF1, ENOX1, ENOX2, ENPEP, ENPP1, ENPP2, ENPP5, ENSA, ENTHD1, ENTPD1, ENTPD2, ENTPD6, ENTPD8, ENTR1, ENTREP1, ENTREP2, ENTREP3, EOGT, EOLA1, EP300,
EP400, EPAS1, EPB41L2, EPB41L4A, EPB41L4B, EPC2, EPCIP, EPG5, EPHA2, EPHA3, EPHA6, EPHA7, EPHA8, EPHB2, EPHB3, EPHX2, EPHX3, EPO, EPRS1, EPS15, EPS15L1, EPS8, EPS8L1, EPS8L2, EPS8L3,
EPSTI1, EPX, EPYC, ERAL1, ERAP1, ERAP2, ERBB3, ERBB4, ERBIN, ERC1, ERC2, ERCC1, ERCC2, ERCC3, ERCC5, ERCC6L, ERG, ERG28, ERGIC1, ERGIC2, ERI1, ERI3, ERICH2, ERICH6B, ERLEC1,
ERLIN2, ERMAP, ERMP1, ERN1, ERN2, ERP29, ERRFI1, ERVFRD-1, ESAM, ESCO1, ESD, ESF1, ESPL1, ESPNL, ESR1, ESR2, ESRP2, ESRRG, ESS2, ESYT1, ESYT3, ETAA1, ETF1, ETFA, ETFB,
ETNPPL, ETV3, ETV5, ETV6, EVA1B, EVA1C, EVC, EVC2, EVI5, EVI5L, EVX2, EWSR1, EXD1, EXD2, EXD3, EXOC1, EXOC3-AS1, EXOC3L1, EXOC3L2, EXOC3L4, EXOC4, EXOC6, EXOC6B, EXOC7, EXOC8,
EXOG, EXOSC1, EXOSC10, EXOSC2, EXOSC3, EXOSC4, EXOSC7, EXOSC8, EXT1, EXTL1, EXTL2, EXTL3, EYA2, EYA4, EZR, F13B, F2, F2R, F2RL1, F5, F5H2M6, F5H5A5, F5H898, F7, F8,
F8A2, F8WD29, F8WER4, FAABTP, FAAH, FAAP100, FAAP24, FADS1, FADS2, FADS3, FAF1, FAHD2A, FAHD2B, FAIM, FAM107B, FAM110A, FAM110B, FAM110C, FAM111A, FAM117A, FAM120A, FAM120AOS, FAM120B, FAM124A, FAM131A,
FAM135A, FAM135B, FAM13A, FAM13B, FAM13C, FAM153A, FAM153B, FAM153CP, FAM161A, FAM161B, FAM167A-AS1, FAM168B, FAM170A, FAM170B, FAM171A1, FAM171A2, FAM171B, FAM174A, FAM174B, FAM174C, FAM178B, FAM180A, FAM180B, FAM182B, FAM184B,
FAM186A, FAM186B, FAM193B, FAM194C, FAM204A, FAM209A, FAM20B, FAM20C, FAM216B, FAM217A, FAM217B, FAM219A, FAM21D, FAM221A, FAM221B, FAM222B, FAM227A, FAM229B, FAM234B, FAM241A, FAM27B, FAM27C, FAM27D1, FAM3A, FAM3C,
FAM47B, FAM47E, FAM50A, FAM53A, FAM53B, FAM53C, FAM76A, FAM89A, FAM89B, FAM9B, FAN1, FANCC, FANCD2, FANCE, FANCL, FANK1, FAP, FAR1, FAR2, FARP2, FARS2, FARSA, FARSB, FASTKD1, FASTKD3,
FASTKD5, FAT1, FAT3, FAT4, FAXC, FBH1, FBLN1, FBLN2, FBLN5, FBLN7, FBN1, FBN2, FBP1, FBP2, FBRS, FBXL13, FBXL14, FBXL17, FBXL22, FBXL4, FBXO24, FBXO31, FBXO33, FBXO38, FBXO43,
FBXO44, FBXO47, FBXO5, FBXO6, FBXO7, FBXW10, FBXW10B, FBXW2, FBXW4, FBXW7, FBXW8, FCAR, FCER1A, FCER1G, FCHO1, FCHO2, FCHSD1, FCHSD2, FCMR, FCRL2, FCRL4, FCRL5, FCSK, FDCSP, FDFT1,
FDXR, FECH, FEM1A, FEM1B, FER, FER1L6, FERMT1, FERMT2, FERRY3, FETUB, FEZ1, FFAR3, FFAR4, FGB, FGD3, FGD4, FGD5, FGD6, FGF1, FGF10, FGF19, FGF2, FGF21, FGF3, FGF9,
FGFBP2, FGFR1, FGFR1OP2, FGFR2, FGFR4, FGFRL1, FGL1, FGL2, FH, FHAD1, FHDC1, FHIP1A, FHIP2A, FHIP2B, FHIT, FHL1, FHL2, FHL3, FHL5, FIBCD1, FIBIN, FIBP, FICD, FIG4, FIGN,
FILIP1, FILIP1L, FIP1L1, FIRRM, FITM1, FJX1, FKBP10, FKBP14, FKBP15, FKBP3, FKBP4, FKBP5, FKBP7, FKBP8, FKSG49, FLACC1, FLAD1, FLCN, FLII, FLNA, FLNB, FLNC, FLOT2, FLRT1, FLRT3,
FLT1, FLT3, FLT3LG, FLVCR2, FLYWCH1, FMC1, FMNL1, FMNL2, FMNL3, FMO1, FMO4, FMR1, FMR1NB, FN1, FN3KRP, FNBP1, FNDC1, FNDC3A, FNDC3B, FNDC4, FNDC5, FNDC7, FNIP1, FNIP2, FNTA,
FOS, FOSL2, FOXA3, FOXC1, FOXD3, FOXJ1, FOXJ2, FOXK2, FOXM1, FOXN1, FOXN3, FOXN4, FOXO1, FOXO3, FOXO4, FOXP1, FOXP2, FOXP4, FOXQ1, FPGS, FRA10AC1, FRAS1, FRAT1, FREM2, FRG2,
FRG2B, FRG2C, FRK, FRMD1, FRMD3, FRMD4A, FRMD5, FRMPD1, FRMPD4, FRYL, FRZB, FSAF1, FSCB, FSD1, FSD1L, FSD2, FSIP1, FSIP2, FST, FSTL3, FSTL4, FSTL5, FTCD, FTH1, FTL,
FTMT, FTSJ1, FUBP1, FUBP3, FUCA2, FUNDC1, FUOM, FUS, FUT2, FUT3, FUT5, FUT6, FUT8, FUZ, FXR1, FXR2, FXYD5, FXYD6, FYB2, FYCO1, FZD1, FZD10, FZD2, FZD3, FZD6,
FZR1, G3BP1, G3BP2, G5E958, G5E9X9, G6PC1, G6PD, GAB2, GAB3, GAB4, GABARAPL3, GABPA, GABPB1, GABPB2, GABRA1, GABRA2, GABRA4, GABRA6, GABRB1, GABRP, GABRQ, GAD2, GADD45B, GADL1, GAK,
GAL, GAL3ST4, GALK1, GALK2, GALNS, GALNT1, GALNT10, GALNT11, GALNT14, GALNT15, GALNT16, GALNT17, GALNT18, GALNT3, GALNT5, GALNT6, GALNT8, GALP, GALR2, GALT, GANC, GAPDH, GAPDHS, GAR1, GAREM1,
GARIN1B, GARIN2, GARIN3, GARIN4, GARIN5A, GARIN5B, GARIN6, GARNL3, GARS1, GART, GAS2L3, GASK1A, GASK1B, GATA1, GATA2, GATA3, GATA4, GATA6, GATAD1, GATAD2A, GATAD2B, GATB, GATC, GATD1, GBA1,
GBA2, GBE1, GBF1, GBGT1, GBP2, GBP3, GBP4, GBP5, GBP7, GBX1, GC, GCC1, GCC2, GCDH, GCG, GCK, GCKR, GCLC, GCLM, GCN1, GCNT1, GCNT2, GCNT3, GCNT4, GCOM1,
GCSAML, GCSH, GDA, GDF10, GDF2, GDF3, GDF5, GDF6, GDI1, GDI2, GDNF, GDPD3, GEM, GEMIN2, GEMIN5, GEMIN6, GEMIN8, GEN1, GET1, GFER, GFI1, GFI1B, GFM1, GFM2, GFOD1,
GFOD2, GFPT2, GFRA1, GFRA2, GFRA3, GFRAL, GGA1, GGACT, GGH, GGT5, GGT6, GGT7, GHDC, GID8, GIGYF1, GIGYF2, GIMAP1, GIMAP5, GIMAP6, GIMAP8, GIN1, GINM1, GINS2, GINS4, GIPC2,
GIPC3, GIT1, GJA9, GJB1, GJB5, GJB6, GJC3, GJD3, GJD4, GLB1L, GLCCI1, GLCE, GLDN, GLE1, GLG1, GLI1, GLI2, GLIPR1L2, GLIPR2, GLIS1, GLIS3, GLMN, GLMP, GLOD4, GLP2R,
GLRA4, GLRB, GLRX, GLRX2, GLRX5, GLT1D1, GLT6D1, GLT8D1, GLTP, GLUD1, GLUD2, GLUL, GLYATL2, GLYATL3, GLYCTK, GLYR1, GMCL1, GMDS, GMEB1, GMEB2, GMIP, GMNC, GMNN, GMPPB, GNA15,
GNAI1, GNAI2, GNAO1, GNAS, GNAT2, GNB4, GNB5, GNE, GNG11, GNG2, GNG5, GNG5B, GNL3, GNL3L, GNPDA1, GNPDA2, GNPTAB, GNPTG, GNRH2, GNS, GOLGA1, GOLGA2, GOLGA4, GOLGA5, GOLGA6A,
GOLGA6B, GOLGA6C, GOLGA6D, GOLGA7, GOLGA7B, GOLGA8N, GOLGA8O, GOLGA8Q, GOLGA8R, GOLGB1, GOLIM4, GOLM1, GOLM2, GOLPH3L, GON7, GOPC, GORAB, GOSR1, GOT1L1, GP6, GPALPP1, GPAM, GPAT2, GPAT3, GPAT4,
GPATCH1, GPATCH11, GPATCH2, GPATCH2L, GPATCH3, GPATCH4, GPATCH8, GPBP1, GPBP1L1, GPC1, GPC2, GPC3, GPC6, GPCPD1, GPD2, GPER1, GPI, GPKOW, GPLD1, GPN3, GPR101, GPR107, GPR108, GPR132, GPR135,
GPR137B, GPR139, GPR148, GPR149, GPR150, GPR153, GPR155, GPR156, GPR160, GPR161, GPR171, GPR173, GPR176, GPR180, GPR19, GPR21, GPR27, GPR3, GPR31, GPR34, GPR4, GPR50, GPR61, GPR62, GPR63,
GPR78, GPR82, GPR88, GPRASP1, GPRASP2, GPRC5A, GPRIN1, GPRIN2, GPSM1, GPSM2, GPT, GPX3, GRAMD1B, GRAMD1C, GRAMD2A, GRAMD2B, GRAP, GRAP2, GRAPL, GRB10, GRB14, GRB2, GREB1, GREB1L, GRHL1,
GRHL2, GRHPR, GRIA2, GRIA3, GRID2, GRIK1, GRIK2, GRIK3, GRIN2C, GRIN2D, GRINA, GRIP1, GRK2, GRK3, GRK4, GRK5, GRK6, GRM4, GRM5, GRM7, GRP, GRPEL1, GRPEL2, GRSF1, GRTP1,
GRXCR2, GSAP, GSDMA, GSDME, GSE1, GSK3A, GSKIP, GSN, GSPT1, GSPT2, GSR, GSTA1, GSTA2, GSTA3, GSTA4, GSTA5, GSTCD, GSTK1, GSTM1, GSTM3, GSTM4, GSTM5, GSTO2, GSTP1, GSTT1,
GSX1, GTF2A1, GTF2B, GTF2E1, GTF2E2, GTF2F1, GTF2F2, GTF2H1, GTF2H3, GTF2I, GTF2IRD1, GTF3A, GTF3C1, GTF3C2, GTF3C6, GTPBP1, GTPBP10, GTPBP2, GTPBP3, GTPBP4, GTPBP6, GTPBP8, GTSE1, GTSF1, GTSF1L,
GUCA1B, GUCY1A1, GUCY1A2, GUCY1B1, GUCY2C, GUCY2F, GUF1, GULP1, GUSB, GYG2, GYPA, GYS1, GYS2, GZF1, GZMA, GZMH, GZMM, H0Y5Z1, H0Y6Q5, H1-0, H1-1, H1-10, H1-2, H1-3, H1-4,
H1-5, H1-7, H1-8, H2AC1, H2AC12, H2AC14, H2AC17, H2AC19, H2AC20, H2AC21, H2AC25, H2AC6, H2AC7, H2AC8, H2AX, H2AZ1, H2BC1, H2BC11, H2BC12, H2BC13, H2BC14, H2BC15, H2BC17, H2BC18, H2BC21,
H2BC26, H2BC3, H2BC5, H2BC7, H2BC9, H2BW1, H2BW2, H3-3A, H3-4, H3-5, H3BQZ7, H3C10, H3C15, H4C13, H4C7, H6PD, H7C2C1, HAAO, HACD1, HACD2, HACD3, HACL1, HADH, HADHA, HADHB,
HAGH, HAL, HAND1, HAND2, HAPLN3, HARBI1, HARS1, HARS2, HAS1, HASPIN, HAUS1, HAUS2, HAUS3, HAUS4, HAUS5, HAUS6, HAUS8, HAVCR2, HAX1, HBP1, HBS1L, HCCS, HCFC1R1, HCRT, HDAC1,
HDAC10, HDAC2, HDAC3, HDAC4, HDAC5, HDAC8, HDAC9, HDC, HDDC2, HDDC3, HDGF, HDGFL2, HDGFL3, HDHD2, HDHD5, HDLBP, HDX, HEATR1, HEATR3, HEATR4, HEATR5B, HEATR6, HEATR9, HEBP1, HEBP2,
HECTD2, HECTD3, HECTD4, HECW1, HECW2, HELLS, HELQ, HELT, HELZ, HEMGN, HEMK1, HEMK2, HENMT1, HEPH, HERC3, HERPUD1, HERPUD2, HES2, HESX1, HEXD, HEXIM1, HEXIM2, HEY2, HFE, HGF,
HGH1, HGS, HGSNAT, HHIPL2, HHLA1, HIBADH, HIBCH, HIF1A, HIF1AN, HIF3A, HIKESHI, HINFP, HINT3, HIP1, HIP1R, HIPK2, HIPK3, HIVEP1, HIVEP3, HJURP, HK1, HLCS, HLTF, HLX, HMBOX1,
HMCES, HMG20A, HMGA1, HMGA2, HMGB1, HMGB2, HMGB3, HMGCL, HMGCLL1, HMGCR, HMGCS1, HMGCS2, HMGN1, HMGN2, HMGN3, HMGN5, HMMR, HMOX2, HMX2, HNF1A, HNF4G, HNMT, HNRNPA0, HNRNPA2B1, HNRNPA3,
HNRNPAB, HNRNPC, HNRNPD, HNRNPDL, HNRNPF, HNRNPH1, HNRNPK, HNRNPL, HNRNPLL, HNRNPM, HNRNPR, HNRNPU, HNRNPUL1, HNRNPUL2, HOMER1, HOMER2, HOMER3, HOMEZ, HOOK2, HOOK3, HOXA11, HOXA4, HOXA6, HOXA9, HOXB3,
HOXB6, HOXB9, HOXC10, HOXC11, HOXC5, HOXC8, HP1BP3, HPF1, HPGD, HPGDS, HPN, HPRT1, HPS1, HPS3, HPS4, HPS5, HPSE2, HRAS, HRH1, HRH2, HRH4, HRNR, HROB, HS1BP3, HS2ST1,
HS3ST5, HS6ST2, HS6ST3, HSCB, HSD17B10, HSD17B14, HSD17B4, HSD17B6, HSD17B7, HSDL2, HSDL2-AS1, HSF1, HSF2, HSF5, HSFX2, HSH2D, HSP90AB1, HSP90B1, HSPA12B, HSPA13, HSPA2, HSPA4, HSPA5, HSPA6, HSPA8,
HSPA9, HSPB1, HSPB6, HSPB8, HSPBAP1, HSPBP1, HSPD1, HSPE1, HSPG2, HTATIP2, HTATSF1, HTR1A, HTR1D, HTR2B, HTR2C, HTR7, HTRA1, HTRA2, HTRA3, HTT, HUNK, HUS1, HUWE1, HYAL4, HYCC1,
HYCC2, HYDIN, HYI, HYLS1, HYPK, I3L0A6, I3L0F6, I3L0H9, IARS1, IBA57-DT, ICA1, ICA1L, ICAM5, ICE2, ICMT, ICOSLG, ID1, ID3, ID4, IDE, IDH1, IDH3A, IDH3B, IDH3G, IDI2,
IDO1, IDUA, IER5, IFFO2, IFI44L, IFIH1, IFIT1, IFITM1, IFITM2, IFITM3, IFITM5, IFNA1, IFNA10, IFNA13, IFNA14, IFNA16, IFNA17, IFNA2, IFNA21, IFNA4, IFNA5, IFNA6, IFNA7, IFNA8, IFNAR1,
IFNB1, IFNG, IFNGR1, IFRD1, IFT122, IFT22, IFT25, IFT38, IFT46, IFT54, IFT56, IFT57, IFT80, IFT81, IFT88, IGF1R, IGF2BP2, IGF2BP2-AS1, IGFALS, IGFBP3, IGFBP4, IGFBP5, IGFL2, IGLON5, IGSF1,
IGSF10, IGSF11, IGSF22, IGSF23, IGSF3, IGSF6, IHH, IK, IKBIP, IKBKB, IKBKE, IKBKE-AS1, IKBKG, IKZF2, IKZF3, IKZF4, IL11RA, IL13, IL13RA1, IL15RA, IL17RD, IL18, IL18RAP, IL1R2, IL1RAPL1,
IL1RAPL2, IL2, IL20RA, IL20RB, IL23R, IL33, IL33R, IL36B, IL36R, IL36RN, IL38, IL3RA, IL40, IL4I1, IL5RA, IL6ST, IL7, IL9R, ILDR1, ILDR2, ILF2, ILF3, ILK, ILKAP, ILRUN,
IMMP1L, IMMP2L, IMMT, IMPACT, IMPDH1, IMPDH2, INAVA, INCA1, ING1, ING2, ING4, ING5, INHBA, INHBB, INO80C, INO80D, INO80E, INPP4B, INPP5A, INPP5J, INPPL1, INSIG2, INSR, INSRR, INSYN1,
INSYN2B, INTS1, INTS10, INTS11, INTS12, INTS14, INTS4, INTS6, INTS6L, INTS8, INTU, IP6K1, IP6K3, IPMK, IPO4, IPO5, IPO7, IPO8, IPPK, IQCB1, IQCC, IQCE, IQCF5, IQCH, IQCK,
IQGAP1, IQGAP3, IQSEC1, IQSEC2, IQUB, IRAG1, IRAK1BP1, IRAK2, IRAK4, IRF2, IRF2BP1, IRF2BP2, IRF2BPL, IRF4, IRF7, IRS1, IRS2, IRS4, IRX1, IRX6, ISCA2, ISCU, ISG15, ISG20L2, ISLR,
ISM1, ISM2, ISOC2, IST1, ISY1, ISYNA1, ITCH, ITFG1, ITFG2, ITGA1, ITGA11, ITGA2, ITGA3, ITGA5, ITGA6, ITGA7, ITGAE, ITGAV, ITGB1, ITGB4, ITGB5, ITGB6, ITGB7, ITIH1, ITIH3,
ITIH5, ITLN2, ITM2A, ITM2B, ITPA, ITPKA, ITPKB, ITPKC, ITPR1, ITPR2, IVD, IVL, IVNS1ABP, IWS1, IZUMO2, IZUMO3, IZUMO4, JADE2, JAG1, JAG2, JAK1, JAK2, JAKMIP1, JAKMIP2, JAM3,
JAML, JARID2, JAZF1, JDP2, JHY, JMJD1C, JMJD4, JMJD6, JMY, JPH1, JPH2, JPT1, JPT2, JRKL, JSRP1, JUN, JUNB, JUND, KANK1, KANK2, KANK3, KANK4, KANSL1, KANSL1L, KANSL2,
KARS1, KASH5, KAT2A, KAT2B, KAT5, KAT6A, KAT6B, KAT7, KATNAL1, KATNAL2, KATNB1, KATNBL1, KATNIP, KAZALD1, KAZN, KBTBD11, KBTBD12, KBTBD2, KBTBD3, KBTBD4, KBTBD6, KBTBD7, KCMF1, KCNA10, KCNA4,
KCNA5, KCNA6, KCNAB1, KCNAB2, KCNC1, KCNC2, KCND2, KCND3, KCNE2, KCNE5, KCNF1, KCNG1, KCNG2, KCNH2, KCNH3, KCNH5, KCNH6, KCNH7, KCNH8, KCNIP1, KCNIP4, KCNJ10, KCNJ13, KCNJ15, KCNJ16,
KCNJ2, KCNJ3, KCNJ5, KCNJ5-AS1, KCNJ6, KCNJ8, KCNK1, KCNK15, KCNK18, KCNK6, KCNMA1, KCNMB1, KCNMB3, KCNN2, KCNN4, KCNQ1, KCNQ2, KCNQ3, KCNQ4, KCNS2, KCNS3, KCNT2, KCTD10, KCTD11, KCTD13,
KCTD15, KCTD16, KCTD17, KCTD18, KCTD19, KCTD20, KCTD4, KDM1A, KDM1B, KDM2A, KDM3B, KDM4E, KDM5A, KDM5B, KDM5D, KDM6B, KDM7A, KDM8, KDSR, KEAP1, KERA, KGD4, KHDC3L, KHDC4, KHDRBS1,
KHDRBS3, KHSRP, KIAA0232, KIAA0319, KIAA0513, KIAA0586, KIAA0753, KIAA0825, KIAA0930, KIAA1191, KIAA1328, KIAA1549, KIAA1549L, KIAA1586, KIAA1671, KIAA1755, KIF11, KIF12, KIF13A, KIF13B, KIF14, KIF15, KIF16B, KIF17, KIF18A,
KIF18B, KIF19, KIF1B, KIF1C, KIF20A, KIF21B, KIF22, KIF23, KIF25, KIF26A, KIF26B, KIF27, KIF2B, KIF3B, KIF4A, KIF4B, KIF5A, KIF5B, KIF5C, KIF6, KIF9, KIFAP3, KIFBP, KIFC1, KIFC2,
KIN, KIR3DX1, KISS1, KITLG, KLC1, KLC2, KLC3, KLC4, KLF14, KLF16, KLF2, KLF3, KLF5, KLF6, KLF9, KLHDC1, KLHDC10, KLHDC4, KLHDC7B, KLHDC8A, KLHDC8B, KLHDC9, KLHL11, KLHL13, KLHL14,
KLHL15, KLHL18, KLHL20, KLHL23, KLHL26, KLHL3, KLHL30, KLHL31, KLHL33, KLHL34, KLHL35, KLHL36, KLHL38, KLHL40, KLHL41, KLHL5, KLHL6, KLHL8, KLHL9, KLK10, KLK14, KLK5, KMT2A, KMT2D, KMT2E,
KMT5B, KNL1, KNSTRN, KPNA1, KPNA3, KPNA4, KPNA5, KPNA6, KPNA7, KPNB1, KPTN, KRABD2, KRI1, KRIT1, KRR1, KRT10-AS1, KRT15, KRT19, KRT222, KRT23, KRT24, KRT25, KRT37, KRT38, KRT40,
KRT74, KRT82, KRT86, KRT9, KRTAP20-3, KRTAP20-4, KRTAP24-1, KRTAP27-1, KRTAP8-1, KRTAP9-2, KRTAP9-3, KRTAP9-4, KRTAP9-6, KRTAP9-7, KRTAP9-8, KSR1, KSR2, KTI12, KTN1, KXD1, KY, KYAT1, KYAT3, KYNU, L1CAM,
L1TD1, L3MBTL3, L3MBTL4, LACC1, LAGE3, LAMA1, LAMA4, LAMB1, LAMB2, LAMB3, LAMB4, LAMC1, LAMP1, LAMP2, LAMTOR1, LAMTOR2, LAMTOR3, LAMTOR5, LANCL2, LANCL3, LAPTM4A, LAPTM4B, LARP1B, LARP4, LARP6,
LARP7, LARS1, LARS2, LAS1L, LASP1, LATS1, LATS2, LAX1, LAYN, LBH, LBR, LBX1, LBX2, LCA5, LCLAT1, LCMT1, LCMT2, LCN12, LCNL1, LCOR, LCORL, LDAF1, LDB1, LDB2, LDHAL6A,
LDHB, LDHD, LDLRAD2, LDLRAD4, LDLRAP1, LEAP2, LEF1, LEFTY1, LEFTY2, LEMD2, LEMD3, LENEP, LENG8, LENG9, LEO1, LETM1, LETM2, LEUTX, LFNG, LGALS1, LGALS12, LGALS3, LGALS9, LGALS9B, LGALS9C,
LGALSL, LGI1, LGI3, LGI4, LGMN, LGR4, LGSN, LHFPL4, LHFPL5, LHFPL6, LHPP, LHX1, LHX5, LHX6, LIAS, LIF, LIFR, LIG1, LIG4, LILRA4, LIMK1, LIMK2, LIMS1, LIMS2, LIN28A,
LIN54, LIN7C, LIN9, LINC01548, LINC01549, LINC01553, LINC01555, LINC01558, LINC01588, LINC01599, LINC01620, LINC02693, LINC02694, LINC02871, LINC02872, LINC02897, LINC02902, LINC02903, LINC02907, LINC03042, LINC03122, LINGO2, LINGO4, LIPC, LIPJ,
LIPK, LIPT2, LITAF, LKAAEAR1, LL0XNC01-19D8, LLGL1, LLGL2, LMAN1, LMAN1L, LMAN2L, LMBR1, LMBR1L, LMBRD1, LMF2, LMLN, LMNA, LMNB1, LMNB2, LMNTD1, LMNTD2, LMO4, LMOD1, LMOD3, LMTK2, LMTK3,
LMX1A, LNP1, LNPEP, LNPK, LNX2, LOC100128264, LOC100131514, LOC100132247, LOC100288332, LOC100288336, LOC100288966, LOC100506127, LOC100506302, LOC100652824, LOC100996378, LOC100996643, LOC101059935, LOC101060360, LOC152586, LOC400891, LOC728741, LOC728763, LOC729974, LOC81691, LONP1,
LONP2, LONRF1, LOXHD1, LOXL2, LOXL4, LPAR2, LPAR3, LPAR5, LPCAT1, LPCAT2, LPIN2, LPP, LPXN, LRATD1, LRATD2, LRBA, LRCH1, LRCH2, LRCH3, LRFN1, LRGUK, LRIG1, LRIG2, LRIG3, LRIT3,
LRMDA, LRP1, LRP12, LRP2BP, LRP4, LRP5, LRP5L, LRP6, LRPAP1, LRPPRC, LRRC15, LRRC17, LRRC18, LRRC19, LRRC23, LRRC25, LRRC27, LRRC28, LRRC3, LRRC37A, LRRC37A2, LRRC37A3, LRRC37B, LRRC38, LRRC39,
LRRC3B, LRRC41, LRRC43, LRRC45, LRRC47, LRRC4B, LRRC4C, LRRC52, LRRC55, LRRC56, LRRC57, LRRC61, LRRC63, LRRC66, LRRC69, LRRC7, LRRC72, LRRC73, LRRC74A, LRRC75A, LRRC75B, LRRC8A, LRRC8B, LRRC8C, LRRC8D,
LRRC9, LRRCC1, LRRFIP1, LRRFIP2, LRRIQ1, LRRK1, LRRK2, LRRN1, LRRN3, LRRN4CL, LRSAM1, LRTM1, LSG1, LSM10, LSM11, LSM12, LSM14B, LSM4, LSM5, LSM6, LSM7, LSMEM1, LSMEM2, LSS, LST1,
LTA4H, LTAP1, LTBP1, LTN1, LTV1, LUC7L, LUC7L2, LUC7L3, LURAP1, LUZP1, LUZP2, LXN, LY6S-AS1, LY75-CD302, LY86, LYAR, LYG2, LYLDT1, LYPD1, LYPD2, LYPD5, LYPLAL1, LYRM4, LYRM7, LYRM9,
LYSET, LYSMD3, LYSMD4, LZTS1, LZTS2, LZTS3, M6PR, MAB21L3, MACC1, MACF1, MACROD1, MACROD2, MACROH2A1, MACROH2A2, MAD1L1, MAD2L2, MAEL, MAF, MAF1, MAFG, MAG, MAGEA11, MAGEA4, MAGEB1, MAGEB10,
MAGEB4, MAGEC3, MAGED2, MAGED4B, MAGEE1, MAGEE2, MAGEH1, MAGOH, MAGOHB, MAK, MAK16, MALSU1, MAMDC2, MAMDC4, MAML1, MAML2, MAML3, MAN1A1, MAN1A2, MAN2A1, MAN2A2, MAN2C1, MANEA, MANSC4, MAOA,
MAOB, MAP10, MAP1B, MAP1LC3B, MAP1LC3B2, MAP1S, MAP2, MAP2K1, MAP2K2, MAP2K5, MAP2K6, MAP2K7, MAP3K1, MAP3K11, MAP3K13, MAP3K15, MAP3K19, MAP3K3, MAP3K4, MAP3K6, MAP3K7CL, MAP3K8, MAP4, MAP4K2, MAP4K4,
MAP4K5, MAP6D1, MAP7D1, MAP7D2, MAP7D3, MAP9, MAPK1, MAPK11, MAPK13, MAPK14, MAPK15, MAPK1IP1L, MAPK3, MAPK4, MAPK6, MAPK7, MAPK8, MAPK9, MAPKAP1, MAPKAPK5, MAPKBP1, MAPRE1, MARCHF10, MARCHF2, MARCHF4,
MARCHF7, MARF1, MARK1, MARK4, MARS1, MARVELD3, MAS1, MASP2, MAST1, MAST3, MASTL, MATCAP1, MATN1, MATN2, MATR3, MAVS, MAX, MAZ, MB21D2, MBD1, MBD2, MBD3, MBD3L1, MBD4, MBD5,
MBD6, MBNL1, MBOAT2, MBTPS2, MC4R, MCAM, MCAT, MCC, MCCC1, MCCC2, MCEE, MCF2, MCF2L2, MCFD2, MCHR1, MCL1, MCM2, MCM3AP, MCM6, MCM9, MCMBP, MCMDC2, MCOLN1, MCOLN3, MCPH1,
MCRIP1, MCRS1, MCTP2, MCU, MCUB, MCUR1, MDFIC, MDH1, MDH1B, MDH2, MDM2, MDM4, MDN1, MDP1, ME2, MEAF6, MEAK7, MECP2, MECR, MED1, MED11, MED12, MED12L, MED13L, MED15,
MED19, MED20, MED21, MED27, MED28, MED4, MED6, MED8, MEF2A, MEF2C, MEF2D, MEGF10, MEGF6, MEGF9, MEIG1, MEIOB, MEIOC, MEIS1, MEIS2, MELK, MELTF, MEN1, MEOX1, MEPCE, MEPE,
MESD, MEST, MET, METAP1, METAP1D, METAP2, METRN, METTL13, METTL14, METTL15, METTL21A, METTL21C, METTL22, METTL24, METTL25B, METTL27, METTL8, MEX3B, MEX3C, MEX3D, MFAP1, MFAP2, MFAP3L, MFAP4, MFHAS1,
MFN2, MFNG, MFRP, MFSD11, MFSD2A, MFSD6, MFSD6L, MFSD8, MGA, MGAT1, MGAT3, MGAT4A, MGAT4B, MGLL, MGP, MGRN1, MIA2, MIA3, MIB1, MIB2, MICAL1, MICAL2, MICALL1, MICALL2, MICOS10
